Set: 16007138-Table3a
Species: Homo sapiens
Database: Harmonizome dataset GeneSigDB Published Gene Signatures
Study: PMID:16007138
Link: http://genesigdb.org/genesigdb/signaturedetail.jsp?signatureId=16007138-Table3a
Set type: PubMedID
Association: gene-PubMedID associations by PubMedID of publication reporting gene signature
Measurement: association by data aggregation

Genes (15):
- DNAJC9 (DnaJ heat shock protein family (Hsp40) member C9)
- PATL1 (PAT1 homolog 1, processing body mRNA decay factor)
- SMNDC1 (survival motor neuron domain containing 1)
- P4HTM (prolyl 4-hydroxylase, transmembrane)
- CPSF2 (cleavage and polyadenylation specific factor 2)
- WAPL (WAPL cohesin release factor)
- P4HA1 (prolyl 4-hydroxylase subunit alpha 1)
- MEAF6 (MYST/Esa1 associated factor 6)
- CIT (citron rho-interacting serine/threonine kinase)
- CS (citrate synthase)
- PA2G4 (proliferation-associated 2G4)
- PRORP (protein only RNase P catalytic subunit)
- CD47 (CD47 molecule)
- DHFR (dihydrofolate reductase)
- MCU (mitochondrial calcium uniporter)
